GO term: protein-lysine N-methyltransferase activity
Species: Homo sapiens
Database: Gene Ontology annotations
Description: Catalysis of the transfer of a methyl group from S-adenosyl-L-methionine to the epsilon-amino group of a lysine residue in a protein substrate.
Identifier: GO:0016279
Synonyms: protein (lysine) methyltransferase activity; protein lysine methylase activity
Parent terms: is a protein methyltransferase activity; is a lysine N-methyltransferase activity
Child terms with annotated genes: calmodulin-lysine N-methyltransferase activity (1); histone H3K79 methyltransferase activity (1); histone H4K20 methyltransferase activity (10); histone H3K4 methyltransferase activity (18); histone H3K9 methyltransferase activity (13); histone H3K36 methyltransferase activity (11); histone H3K27 methyltransferase activity (6); histone H3K56 methyltransferase activity (1); histone H4K12 methyltransferase activity (1)
Aspect: molecular function
Evidence codes: EXP inferred from experiment; IBA biological aspect of ancestor; IDA direct assay; IEA electronic annotation; IMP mutant phenotype; ISS sequence or structural similarity; TAS traceable author statement

Genes annotated directly (30):
- SETD2 (SET domain containing 2, histone lysine methyltransferase): enables, EXP PMID:23043551; EXP PMID:27518565; IDA PMID:28753426; IEA
- METTL13 (methyltransferase 13, eEF1A N-terminus and K55): enables, IDA PMID:30143613; EXP PMID:30612740; IBA; IEA
- ATPSCKMT (ATP synthase c subunit lysine N-methyltransferase): enables, IDA PMID:29444090; IMP PMID:30530489; IEA; IBA
- SMYD4 (SET and MYND domain containing 4): enables, IDA PMID:38438251; IEA
- SETD6 (SET domain containing 6, protein lysine methyltransferase): enables, IDA PMID:21131967; IDA PMID:21515635; IDA PMID:23324626; IDA PMID:30189201; 3 more
- EEF1AKMT4 (EEF1A lysine methyltransferase 4): enables, IDA PMID:28520920; IBA; IEA
- ETFBKMT (electron transfer flavoprotein subunit beta lysine methyltransferase): enables, IMP PMID:25023281; IMP PMID:25416781; TAS; IBA; 1 more
- EZH1 (enhancer of zeste 1 polycomb repressive complex 2 subunit): enables, IDA (has input JARID2) PMID:25620564
- EEF1AKMT3 (EEF1A lysine methyltransferase 3): enables, IDA PMID:28108655; IMP PMID:28663172; IBA; IEA
- FAM86B2 (family with sequence similarity 86 member B2): enables, IBA
- CSKMT (citrate synthase lysine methyltransferase): enables, IDA PMID:28887308; TAS; IBA; IEA
- EHMT1 (euchromatic histone lysine methyltransferase 1): enables, IDA PMID:20118233; IEA
- EHMT2 (euchromatic histone lysine methyltransferase 2): enables, IDA PMID:19144645; IDA PMID:20118233; IEA
- SMYD2 (SET and MYND domain containing 2): enables, IDA PMID:17108971; IDA PMID:20870719; IEA
- SETD7 (SET domain containing 7, histone lysine methyltransferase): enables, EXP PMID:15099517; EXP PMID:15525938; IDA (has input TAF10) PMID:16415881; IDA PMID:17108971; 4 more
- SMYD5 (SMYD family member 5): enables, IDA (has input UBA52; part of positive regulation of cytoplasmic translational elongation; occurs in cytoplasm) PMID:39048817; IDA (has input UBA52; part of positive regulation of cytoplasmic translational elongation; occurs in cytoplasm) PMID:39103523; IEA
- PRDM9 (PR/SET domain 9): enables, ISS; IEA
- METTL21C (methyltransferase 21C, AARS1 lysine): enables, IDA PMID:22948820; IDA PMID:32611769; IEA
- METTL21A (methyltransferase 21A, HSPA lysine): enables, IDA PMID:22948820; EXP PMID:23349634; IDA PMID:23921388; IDA (has input HSPA8; part of negative regulation of protein folding; has input UniProtKB:P0DMV9; part of negative regulation of protein folding; has input HSPA5) PMID:23921388; 3 more
- SETMAR (SET and mariner transposase domain methyltransferase): enables, IEA
- METTL22 (methyltransferase 22, Kin17 lysine): enables, IDA PMID:23349634; TAS; IEA
- EEF2KMT (eukaryotic elongation factor 2 lysine methyltransferase): enables, IDA PMID:25231979; TAS; IBA; IEA
- ANTKMT (adenine nucleotide translocase lysine methyltransferase): enables, IDA PMID:31213526; IEA; IBA
- VCPKMT (valosin containing protein lysine methyltransferase): enables, IDA PMID:22948820; IDA PMID:23349634; TAS; IBA; 1 more
- EEF1AKMT1 (EEF1A lysine methyltransferase 1): enables, IDA PMID:26545399; EXP PMID:28663172; TAS; IEA; 1 more
- SETD4 (SET domain containing 4): enables, EXP PMID:35545041; EXP PMID:37926288; IEA
- EZH2 (enhancer of zeste 2 polycomb repressive complex 2 subunit): enables, IDA PMID:19144645; IDA (has input JARID2) PMID:25620564; TAS; IEA
- FAM86B1 (family with sequence similarity 86 member B1 (gene/pseudogene)): enables, IBA
- KMT5A (lysine methyltransferase 5A): enables, IDA (has input TP53) PMID:17707234; IEA
- EEF1AKMT2 (EEF1A lysine methyltransferase 2): enables, IDA PMID:25144183; EXP PMID:38199565; TAS; IBA; 1 more

Shown not to apply (1):
- SETD3 (SET domain containing 3, actin N3(tau)-histidine methyltransferase): enables, IDA PMID:30785395

Complexes and other annotated entities (1):
- VCP-remodelling complex: enables, IDA PMID:22948820

Further genes annotated to more specific terms (32):
- ASH1L (ASH1 like histone lysine methyltransferase)
- CAMKMT (calmodulin-lysine N-methyltransferase)
- DOT1L (DOT1 like histone lysine methyltransferase)
- HEMK2 (HemK methyltransferase 2, ETF1 glutamine and histone H4 lysine)
- JARID2 (jumonji and AT-rich interaction domain containing 2)
- KMT2A (lysine methyltransferase 2A)
- KMT2B (lysine methyltransferase 2B)
- KMT2C (lysine methyltransferase 2C)
- KMT2D (lysine methyltransferase 2D)
- KMT5B (lysine methyltransferase 5B)
- KMT5C (lysine methyltransferase 5C)
- MECOM (MDS1 and EVI1 complex locus)
- NSD1 (nuclear receptor binding SET domain protein 1)
- NSD2 (nuclear receptor binding SET domain protein 2)
- NSD3 (nuclear receptor binding SET domain protein 3)
- PRDM16 (PR/SET domain 16)
- PRDM2 (PR/SET domain 2)
- PRDM6 (PR/SET domain 6)
- PRDM7 (PR/SET domain 7)
- PRDM8 (PR/SET domain 8)
- SETBP1 (SET binding protein 1)
- SETD1A (SET domain containing 1A, histone lysine methyltransferase)
- SETD1B (SET domain containing 1B, histone lysine methyltransferase)
- SETD5 (SET domain containing 5)
- SETDB1 (SET domain bifurcated histone lysine methyltransferase 1)
- SETDB2 (SET domain bifurcated histone lysine methyltransferase 2)
- SMYD1 (SET and MYND domain containing 1)
- SMYD3 (SET and MYND domain containing 3)
- SUV39H1 (SUV39H1 histone lysine methyltransferase)
- SUV39H2 (SUV39H2 histone lysine methyltransferase)
- TP53BP1 (tumor protein p53 binding protein 1)
- WDR5 (WD repeat domain 5)
